Organism: Rattus norvegicus
Source: Alliance of Genome Resources disease annotations
Evidence codes: IEA electronic annotation

Associated genes (1):
- Mks1 (MKS transition zone complex subunit 1): implicated via orthology, IEA based on MKS1 (Hsa)

Disease: Bardet-Biedl syndrome 13
A Bardet-Biedl syndrome that has material basis in compound heterozygous mutation in the MKS1 gene on chromosome 17q22.
Identifier: DOID:0110135
Synonyms: BBS13
Parent terms: is a Bardet-Biedl syndrome
